GO term: multi-pass transmembrane protein insertion into ER membrane
Species: Arabidopsis thaliana
Database: Gene Ontology annotations
Description: A process of protein insertion of multi-pass membrane proteins into the endoplasmic reticulum (ER) membrane. Insertion of multi-pass membrane proteins is mediated by the multi-pass translocon complex and takes place following membrane insertion of the first few transmembrane segments of proteins by the SEC61 complex to promote insertion of subsequent transmembrane regions.
Identifier: GO:0160063
Parent terms: is a protein insertion into ER membrane
Aspect: biological process
Evidence codes: IBA biological aspect of ancestor

Genes annotated directly (2):
- AT5G49945 (hypothetical protein (DUF1682)): involved in, IBA
- AT4G24330 (hypothetical protein (DUF1682)): involved in, IBA
